# Abnormal White Fat Cell Morphology MP:0009117

Organism: Mus musculus
Source: Enrichr library MGI Mammalian Phenotype Level 4 2024
Set type: genes associated with a phenotype
Resource: http://www.informatics.jax.org/

Genes (13):
Agpat2, Bscl2, Crhr2, Ehd2, Il11, Insig1, Lipe, Pck1, Plin2, Plin3, Pparg, Samd4, Snrk
